Relations of Homo sapiens DDX6 in curated interaction databases, through Pathway Commons

DDX6 interacts with AAMDC (BioGRID) [PMID 24981860]; ACE (IntAct) [PMID 26184334]; ACTA1 (IntAct) [PMID 26184334]; ACTB (BioGRID) [PMID 31536960]; AFF1 (BioGRID) [PMID 21030982]; AGO1 (DIP/BioGRID) [PMID 16756390, 29395067]; AGO2 (IntAct/DIP/BioGRID) [PMID 16756390, 23535175, 28683311, 29395067, 35831314]; AGO3 (BioGRID) [PMID 29395067]; AGO4 (BioGRID) [PMID 33961781]; AGR2 (BioGRID) [PMID 30575818]; AHCY (IntAct) [PMID 28877994]; AKAP1 (BioGRID) [PMID 35271311]; ALDH1B1 (BioGRID) [PMID 35831314]; AP1S1 (BioGRID) [PMID 35831314]; AP2M1 (BioGRID) [PMID 19380743]; ARHGAP17 (BioGRID) [PMID 26344197]; ARHGAP18 (BioGRID) [PMID 35271311]; ARHGEF16 (BioGRID) [PMID 35831314]; ARL6IP5 (BioGRID) [PMID 35271311]; ASCC2 (BioGRID) [PMID 35271311]; ASCC3 (BioGRID) [PMID 35271311]; ATG12 (IntAct) [PMID 17353931]; ATG13 (BioGRID) [PMID 35271311]; ATP13A1 (BioGRID) [PMID 35271311]; ATXN2 (IntAct/BioGRID) [PMID 17392519, 24778252, 24981860, 26184334, 26186194, 28514442 and 3 more].
DDX6 interacts with ATXN2L (IntAct/BioGRID) [PMID 23209657, 24778252, 24981860, 26184334, 26186194, 35271311]; ATXN3 (BioGRID) [PMID 30455355]; BAG4 (IntAct/BioGRID) [PMID 25036637]; BCL6 (IntAct/BioGRID) [PMID 16147992]; BEGAIN (IntAct/BioGRID) [PMID 32296183]; BEND7 (IntAct/BioGRID) [PMID 25416956]; BIRC3 (BioGRID) [PMID 30948266]; BIRC7 (IntAct/BioGRID) [PMID 25416956, 31515488, 32296183]; BRCA1 (BioGRID) [PMID 26831064]; BRD7 (BioGRID) [PMID 30940648]; BTF3 (BioGRID) [PMID 33644029]; C1QBP (IntAct/BioGRID) [PMID 26184334, 35271311]; CALCOCO2 (IntAct/BioGRID) [PMID 25416956, 32296183]; CAND1 (IntAct/BioGRID) [PMID 21145461]; CAP1 (BioGRID) [PMID 35831314]; CAPZB (BioGRID) [PMID 35271311]; CARMIL1 (BioGRID) [PMID 35831314]; CASC3 (BioGRID) [PMID 35271311]; CBR1 (DIP) [PMID 21209336]; CBX4 (BioGRID) [PMID 24981860]; CCDC136 (BioGRID) [PMID 32296183]; CCDC14 (IntAct/BioGRID) [PMID 32296183]; CCNF (BioGRID) [PMID 36114006]; CD2 (BIND) [PMID 12426371]; CD2BP2 (BIND) [PMID 12426371].
DDX6 interacts with CDC5L (IntAct/BioGRID) [PMID 20467437]; CDH1 (BioGRID) [PMID 25468996]; CELF1 (BioGRID) [PMID 29395067]; CEP135 (IntAct) [PMID 35709258]; CEP63 (IntAct) [PMID 35709258]; CEP70 (IntAct/BioGRID) [PMID 25416956, 32296183]; CEP76 (IntAct/BioGRID) [PMID 32296183]; CFTR (IntAct) [PMID 36012204]; CIAO3 (BioGRID) [PMID 35831314]; CLTA (BioGRID) [PMID 35271311]; CNDP2 (BioGRID) [PMID 35831314]; CNKSR3 (IntAct/BioGRID) [PMID 32296183]; CNOT1 (BioGRID) [PMID 24768540, 29395067]; CNOT10 (BioGRID) [PMID 29395067]; CNOT2 (BioGRID) [PMID 29395067]; CNOT3 (BioGRID) [PMID 29395067]; CNOT4 (BioGRID) [PMID 29395067]; CNOT6L (BioGRID) [PMID 29395067]; CNOT7 (BioGRID) [PMID 26344197, 29395067]; CNOT9 (BioGRID) [PMID 29395067]; COMMD4 (BioGRID) [PMID 26344197]; COPS5 (IntAct/BioGRID) [PMID 21145461]; CPEB4 (BioGRID) [PMID 29395067]; CRB1 (IntAct) [PMID 26184334]; CRK (IntAct/BioGRID) [PMID 19380743, 31980649].
DDX6 interacts with CRKL (IntAct/BioGRID) [PMID 26496610]; CSDE1 (BioGRID) [PMID 29395067]; CSE1L (DIP) [PMID 21209336]; CSNK1D (BioGRID) [PMID 24981860]; CTTN (IntAct/BioGRID) [PMID 24981860, 28877994]; CTU1 (DIP) [PMID 21209336]; CUL3 (IntAct/BioGRID) [PMID 21145461, 35831314]; CUL7 (BioGRID) [PMID 24711643]; DAZL (BioGRID) [PMID 29395067]; DCAF13 (BioGRID) [PMID 24981860]; DCP1A (IntAct/DIP/BioGRID/HPRD) [PMID 16364915, 19966221, 24778252, 24981860, 25036637, 26186194 and 5 more]; DCP1B (IntAct/BioGRID/HPRD) [PMID 16364915, 24981860, 25036637, 26184334, 26186194, 28514442 and 3 more]; DCP2 (BioGRID/HPRD) [PMID 16364915, 23535175, 29395067]; DDRGK1 (BioGRID) [PMID 32807901]; DDX1 (IntAct) [PMID 26184334]; DDX17 (IntAct/BioGRID) [PMID 26184334, 32296183]; DDX21 (IntAct/BioGRID) [PMID 35107372, 35271311]; DDX3X (BioGRID) [PMID 29395067]; DDX42 (BioGRID) [PMID 24981860]; DDX5 (IntAct) [PMID 26184334]; DES (IntAct/BioGRID) [PMID 32296183]; DHX9 (IntAct/BioGRID) [PMID 26184334, 35271311]; DICER1 (BioGRID) [PMID 35831314]; DISC1 (IntAct/BioGRID) [PMID 32296183]; DNAAF11 (IntAct/BioGRID) [PMID 32296183].
DDX6 interacts with DPYSL2 (BioGRID) [PMID 35831314]; DSP (BioGRID) [PMID 35831314]; DVL2 (BioGRID) [PMID 34299191]; E2F4 (BioGRID) [PMID 35253629]; EDC3 (IntAct/BioGRID/HPRD) [PMID 16364915, 19285948, 23535175, 24981860, 25416956, 26184334 and 10 more]; EDC4 (IntAct/BioGRID/HPRD) [PMID 16364915, 20639877, 24981860, 26184334, 26186194, 28514442 and 3 more]; EED (BioGRID) [PMID 24457600]; EFHC2 (IntAct/BioGRID) [PMID 32296183]; EFTUD2 (BioGRID) [PMID 28515276]; EIF1 (BioGRID) [PMID 35271311]; EIF2S2 (BioGRID) [PMID 35271311]; EIF3A (BioGRID) [PMID 35271311]; EIF3B (BioGRID) [PMID 35271311]; EIF3CL (BioGRID) [PMID 35271311]; EIF3D (BioGRID) [PMID 35271311]; EIF3E (BioGRID) [PMID 35271311]; EIF3G (BioGRID) [PMID 35271311]; EIF3H (BioGRID) [PMID 35271311]; EIF3I (BioGRID) [PMID 35271311]; EIF3K (BioGRID) [PMID 35271311]; EIF3L (BioGRID) [PMID 35271311]; EIF3M (BioGRID) [PMID 35271311]; EIF4A1 (BioGRID) [PMID 35271311]; EIF4A2 (BioGRID) [PMID 35271311]; EIF4E (BioGRID) [PMID 29395067, 35271311, 35831314].
DDX6 interacts with EIF4ENIF1 (IntAct/BioGRID) [PMID 25416956, 26184334, 29395067, 29510985, 32296183, 35271311]; EIF4G1 (BioGRID) [PMID 35271311]; EIF4G3 (BioGRID) [PMID 35271311]; ELAVL1 (BioGRID) [PMID 35271311, 35831314]; ELP1 (DIP) [PMID 21209336]; EMC9 (BioGRID) [PMID 35271311]; ENTR1 (IntAct/BioGRID) [PMID 25416956]; EP300 (BioGRID) [PMID 30110629, 33742100]; EPS8L2 (BioGRID) [PMID 35831314]; ERH (IntAct) [PMID 26184334]; ESR1 (IntAct/BioGRID) [PMID 31527615]; ESR2 (BioGRID) [PMID 29509190]; ETFA (BioGRID) [PMID 31536960]; EZR (IntAct/BioGRID) [PMID 29568061]; FAM120A (BioGRID) [PMID 29395067, 35271311]; FAM76B (BioGRID) [PMID 24981860]; FAM98A (BioGRID) [PMID 35271311]; FBXO6 (BioGRID) [PMID 22268729]; FCHO1 (IntAct/BioGRID) [PMID 32296183]; FDPS (BioGRID) [PMID 35831314]; FKBP5 (BioGRID) [PMID 35831314]; FLG2 (IntAct) [PMID 26184334]; FMR1 (IntAct) [PMID 26184334]; FN1 (IntAct/BioGRID) [PMID 19738201]; FUBP3 (BioGRID) [PMID 29395067].
DDX6 interacts with FUS (IntAct) [PMID 27460707]; FXR1 (IntAct/BioGRID) [PMID 29395067, 32296183]; FXR2 (IntAct/BioGRID) [PMID 26184334, 29395067]; FZR1 (BioGRID) [PMID 33306668]; G3BP1 (IntAct/BioGRID) [PMID 20639877, 26184334, 26777405, 29395067]; G3BP2 (IntAct/BioGRID) [PMID 24778252, 24981860, 26184334, 29395067]; GIGYF1 (IntAct/BioGRID) [PMID 29395067, 32296183, 33961781]; GNL3 (BioGRID) [PMID 35271311]; GOLGA2 (IntAct/BioGRID) [PMID 25416956, 32296183]; GPRASP3 (IntAct/BioGRID) [PMID 32296183]; GRB2 (IntAct) [PMID 12577067]; GRK2 (BioGRID) [PMID 26344197]; GTF2I (BioGRID) [PMID 35831314]; GTPBP1 (BioGRID) [PMID 29395067]; H1-1 (IntAct/BioGRID) [PMID 30021884]; H1-10 (BioGRID) [PMID 35271311]; HCFC1 (BioGRID) [PMID 35831314]; HDAC4 (BioGRID) [PMID 27684187]; HECTD1 (BioGRID) [PMID 33711283]; HELZ (BioGRID) [PMID 29395067]; HEXIM1 (IntAct/BioGRID) [PMID 24981860, 29845934]; HNRNPA0 (BioGRID) [PMID 35271311]; HNRNPA1 (IntAct/BioGRID/HPRD) [PMID 16364915, 25324306, 26184334, 35271311]; HNRNPA2B1 (IntAct) [PMID 26184334]; HNRNPA3 (IntAct/BioGRID) [PMID 26184334, 35271311].
DDX6 interacts with HNRNPAB (BioGRID) [PMID 35271311, 35831314]; HNRNPC (IntAct) [PMID 26184334]; HNRNPDL (BioGRID) [PMID 35271311]; HNRNPH1 (IntAct/BioGRID) [PMID 26184334, 26760575]; HNRNPH2 (IntAct) [PMID 26184334]; HNRNPM (IntAct) [PMID 26184334]; HNRNPR (BioGRID) [PMID 35271311]; HNRNPU (BioGRID) [PMID 35271311]; HOOK2 (IntAct/BioGRID) [PMID 32296183]; HSP90AA1 (IntAct) [PMID 26184334]; HSPA1L (HPRD) [PMID 16364915]; HSPA9 (BioGRID) [PMID 35831314]; IDE (BioGRID) [PMID 35831314]; IGF2BP1 (BioGRID) [PMID 29395067, 35271311]; IGF2BP2 (BioGRID) [PMID 29395067]; IGF2BP3 (BioGRID) [PMID 35271311]; IK (IntAct/BioGRID) [PMID 32296183]; IKZF1 (IntAct/BioGRID) [PMID 25416956, 32296183]; ILF2 (IntAct/BioGRID) [PMID 23986595, 35271311]; ILF3 (IntAct/BioGRID) [PMID 23986595, 35271311]; INKA1 (IntAct/BioGRID) [PMID 32296183]; INPPL1 (BioGRID) [PMID 19380743]; ITFG1 (BioGRID) [PMID 25437307]; IVNS1ABP (IntAct) [PMID 26184334]; JAKMIP1 (IntAct/BioGRID) [PMID 32296183].
DDX6 interacts with JUN (IntAct) [PMID 25609649]; JUP (IntAct/BioGRID) [PMID 32296183]; KIF14 (BioGRID) [PMID 31586073]; KLC4 (BioGRID) [PMID 30217970]; KRT34 (IntAct/BioGRID) [PMID 32296183]; KRT40 (IntAct/BioGRID) [PMID 25416956]; KRTAP10-3 (BioGRID) [PMID 25416956]; KRTAP10-8 (IntAct/BioGRID) [PMID 25416956, 32296183]; KTN1 (BioGRID) [PMID 35271311]; LARP1 (IntAct/BioGRID) [PMID 23986595, 35271311]; LARP4 (IntAct) [PMID 26184334]; LARP7 (BioGRID) [PMID 26725010, 29845934]; LARS1 (BioGRID) [PMID 35831314]; LCTL (IntAct) [PMID 26184334]; LIMD1 (IntAct/BioGRID) [PMID 28683311, 35831314]; LIN28A (IntAct) [PMID 34816099]; LRPPRC (BioGRID) [PMID 26344197]; LRRK2 (IntAct) [PMID 31046837]; LSM1 (IntAct/BioGRID) [PMID 20584987, 35271311]; LSM12 (IntAct/BioGRID) [PMID 24778252, 24981860, 26184334, 29395067, 33961781, 35271311]; LSM14A (IntAct/BioGRID) [PMID 24981860, 26184334, 29395067, 29510985, 35271311]; LSM14B (IntAct/BioGRID) [PMID 24778252, 26184334, 26186194, 28514442, 29395067, 35271311]; LSM2 (IntAct) [PMID 26184334]; LSM4 (BioGRID) [PMID 27247266]; LZTR1 (BioGRID) [PMID 30442762].
DDX6 interacts with LZTS1 (IntAct/BioGRID) [PMID 32296183]; MAB21L2 (IntAct/BioGRID) [PMID 30833792]; MAGED1 (IntAct/BioGRID) [PMID 32296183]; MAGOHB (BioGRID) [PMID 35271311]; MAGT1 (BioGRID) [PMID 35271311]; MAP1B (IntAct) [PMID 26184334]; MAPT (IntAct/BioGRID) [PMID 26269332, 29966762, 35063084]; MARF1 (BioGRID) [PMID 29395067]; MAT2A (BioGRID) [PMID 35831314]; MCM2 (BioGRID) [PMID 25963833]; MCRIP1 (IntAct/BioGRID) [PMID 24778252, 26184334, 35271311]; MCRIP2 (IntAct/BioGRID) [PMID 24778252, 26184334, 29395067, 33961781, 35271311]; MEPCE (BioGRID) [PMID 24981860, 29845934]; MESD (IntAct/BioGRID) [PMID 32296183]; METAP2 (BioGRID) [PMID 35271311]; METTL17 (BioGRID) [PMID 24981860]; MEX3B (BioGRID) [PMID 29395067]; MEX3D (HPRD) [PMID 16364915]; MNDA (IntAct/BioGRID) [PMID 25665578]; MOCS3 (DIP) [PMID 21209336]; MOV10 (IntAct/BioGRID) [PMID 29395067, 35107372]; MTUS2 (IntAct/BioGRID) [PMID 30886144, 32296183]; MYC (BioGRID) [PMID 29467282, 35013218, 36424410]; MYCN (BioGRID) [PMID 35013218]; MYH4 (IntAct) [PMID 26184334].
DDX6 interacts with NAB2 (IntAct/BioGRID) [PMID 32296183]; NAPA (IntAct) [PMID 28877994]; NAPG (IntAct) [PMID 28877994]; NBDY (IntAct) [PMID 27918561]; NCAPH (BioGRID) [PMID 35271311]; NDC80 (IntAct/BioGRID) [PMID 24981860]; NDN (IntAct/BioGRID) [PMID 32529326]; NFX1 (BioGRID) [PMID 31059266]; NONO (IntAct/BioGRID) [PMID 25416956]; NR2C2 (BioGRID) [PMID 30463901]; NSRP1 (BioGRID) [PMID 24981860]; NSUN2 (DIP) [PMID 21209336]; NTRK1 (BioGRID) [PMID 25921289]; NUF2 (BioGRID) [PMID 24981860]; NUFIP2 (IntAct/BioGRID) [PMID 24778252, 24981860, 26184334, 28514442, 29395067, 33961781 and 1 more]; NUP160 (DIP) [PMID 21209336]; NUPR1 (BioGRID) [PMID 32780723]; NXF1 (DIP) [PMID 21209336]; NXT1 (BioGRID) [PMID 33961781]; OASL (IntAct/BioGRID) [PMID 30833792]; OBSL1 (BioGRID) [PMID 24711643]; OGT (BioGRID) [PMID 35831314]; ORC2 (BioGRID) [PMID 35271311]; PABPC1 (IntAct/BioGRID) [PMID 24981860, 26184334, 29395067, 35271311]; PABPC3 (IntAct) [PMID 26184334].
DDX6 interacts with PABPC4 (IntAct/BioGRID) [PMID 24981860, 26184334, 35271311]; PABPN1 (IntAct) [PMID 23986595]; PAK4 (IntAct/BioGRID) [PMID 26186194, 28514442, 33961781]; PAK5 (IntAct/BioGRID) [PMID 32296183]; PAN2 (BioGRID) [PMID 35271311]; PAN3 (BioGRID) [PMID 35271311]; PARP1 (BioGRID) [PMID 35013556]; PATL1 (IntAct/BioGRID) [PMID 20584987, 23535175, 23851565, 24778252, 26184334, 29395067 and 2 more]; PBDC1 (BioGRID) [PMID 35831314]; PCBP1 (BioGRID) [PMID 27684187]; PDLIM7 (IntAct/BioGRID) [PMID 32296183]; PHB1 (BioGRID) [PMID 27025967]; PHGDH (IntAct) [PMID 28877994]; PICK1 (IntAct/BioGRID) [PMID 32296183]; PIM1 (IntAct/BioGRID) [PMID 26186194, 28514442, 33961781]; PINK1 (BioGRID) [PMID 31300519]; PITRM1 (BioGRID) [PMID 35831314]; PLEC (BioGRID) [PMID 35831314]; PLEKHA4 (BioGRID) [PMID 31091453]; PLEKHA7 (IntAct) [PMID 28877994]; PLOD1 (BioGRID) [PMID 35831314]; PNLIPRP2 (BioGRID) [PMID 33961781]; PNMA5 (IntAct/BioGRID) [PMID 25416956]; PNRC1 (IntAct/BioGRID) [PMID 26186194, 28514442, 33961781]; PNRC2 (IntAct) [PMID 19150429].
DDX6 interacts with POLR1E (IntAct/BioGRID) [PMID 17353931]; POU6F2 (IntAct/BioGRID) [PMID 32296183]; PPIA (BioGRID) [PMID 31536960]; PPIE (BioGRID) [PMID 27684187]; PPIL4 (BioGRID) [PMID 24981860]; PPP1R10 (BioGRID) [PMID 24981860]; PPP2R2B (IntAct) [PMID 19156129]; PPWD1 (BioGRID) [PMID 26344197]; PRDM16 (BioGRID) [PMID 32296183]; PRKN (BioGRID) [PMID 35256949, 35509820]; PRMT1 (BioGRID) [PMID 34728620]; PRP4K (BioGRID) [PMID 24981860]; PRPF31 (IntAct) [PMID 26184334]; PRPF40A (BioGRID) [PMID 24981860]; PRPH (IntAct/BioGRID) [PMID 32296183]; PRRC2A (BioGRID) [PMID 35271311]; PRRC2C (BioGRID) [PMID 35271311]; PSMA5 (BioGRID) [PMID 34831298]; PSPC1 (BioGRID) [PMID 35271311]; PTCHD1 (IntAct) [PMID 36769003]; PUM1 (BioGRID) [PMID 29395067]; PYGB (BioGRID) [PMID 35831314]; R3HDM2 (BioGRID) [PMID 29395067]; RACK1 (BioGRID) [PMID 35271311]; RAF1 (BioGRID) [PMID 36244648].
DDX6 interacts with RANGAP1 (DIP) [PMID 21209336]; RAPGEF3 (BioGRID) [PMID 32296183]; RB1CC1 (BioGRID) [PMID 35271311]; RBM11 (IntAct/BioGRID) [PMID 32296183]; RBM14 (BioGRID) [PMID 30217970]; RBM25 (BioGRID) [PMID 24981860]; RBM39 (BioGRID) [PMID 28302793]; RBM8A (BioGRID) [PMID 35271311]; RBMS1 (BioGRID) [PMID 29395067]; RBMS2 (BioGRID) [PMID 35831314]; RBMX (IntAct) [PMID 26184334]; RC3H1 (IntAct/BioGRID) [PMID 22939629, 25697406]; RCCD1 (IntAct/BioGRID) [PMID 24981860]; RECQL4 (BioGRID) [PMID 29229926]; REL (IntAct/BioGRID) [PMID 32296183]; RNF20 (DIP) [PMID 21209336]; RO60 (BioGRID) [PMID 30273347]; RPL10 (BioGRID) [PMID 35271311]; RPL10A (BioGRID) [PMID 35271311]; RPL11 (IntAct/BioGRID) [PMID 26184334, 35271311]; RPL12 (IntAct) [PMID 26184334]; RPL13 (BioGRID) [PMID 35271311]; RPL13A (IntAct/BioGRID) [PMID 26184334, 35271311]; RPL14 (IntAct) [PMID 26184334]; RPL17 (BioGRID) [PMID 35271311].
DDX6 interacts with RPL18 (BioGRID) [PMID 35271311]; RPL19 (IntAct/BioGRID) [PMID 26184334, 35271311]; RPL21 (BioGRID) [PMID 35271311]; RPL22 (IntAct/BioGRID) [PMID 26184334, 35271311]; RPL23A (IntAct/BioGRID) [PMID 26184334, 35271311]; RPL24 (IntAct/BioGRID) [PMID 26184334, 35271311]; RPL26L1 (BioGRID) [PMID 35271311]; RPL27 (BioGRID) [PMID 35271311]; RPL27A (IntAct/BioGRID) [PMID 26184334, 35271311]; RPL29 (IntAct/BioGRID) [PMID 26184334, 35271311]; RPL3 (IntAct/BioGRID) [PMID 26184334, 35271311]; RPL30 (BioGRID) [PMID 35271311]; RPL31 (BioGRID) [PMID 35271311]; RPL32 (BioGRID) [PMID 35271311]; RPL34 (BioGRID) [PMID 35271311]; RPL35 (IntAct/BioGRID) [PMID 26184334, 35271311]; RPL36 (BioGRID) [PMID 35271311]; RPL37A (BioGRID) [PMID 35271311]; RPL38 (BioGRID) [PMID 35271311]; RPL39 (BioGRID) [PMID 35271311]; RPL4 (IntAct/BioGRID) [PMID 26184334, 35271311]; RPL5 (BioGRID) [PMID 35271311]; RPL6 (IntAct/BioGRID) [PMID 26184334, 35271311]; RPL7 (IntAct) [PMID 26184334]; RPL7A (IntAct/BioGRID) [PMID 26184334, 35271311].
DDX6 interacts with RPL8 (IntAct/BioGRID) [PMID 26184334, 35271311]; RPLP0 (IntAct/BioGRID) [PMID 26184334, 35271311]; RPLP1 (BioGRID) [PMID 35271311]; RPLP2 (BioGRID) [PMID 35271311]; RPN1 (IntAct) [PMID 28877994]; RPRD1B (IntAct) [PMID 28877994]; RPS11 (IntAct/BioGRID) [PMID 26184334, 35271311]; RPS12 (BioGRID) [PMID 35271311]; RPS13 (IntAct/BioGRID) [PMID 26184334, 35271311]; RPS14 (IntAct/BioGRID) [PMID 26184334, 35271311]; RPS15A (BioGRID) [PMID 35271311]; RPS16 (IntAct/BioGRID) [PMID 26184334, 35271311]; RPS18 (IntAct/BioGRID) [PMID 26184334, 35271311]; RPS19 (IntAct/BioGRID) [PMID 26184334, 35271311]; RPS2 (IntAct/BioGRID) [PMID 26184334, 35271311]; RPS20 (BioGRID) [PMID 35271311]; RPS21 (BioGRID) [PMID 35271311]; RPS23 (IntAct/BioGRID) [PMID 26184334, 35271311]; RPS24 (IntAct/BioGRID) [PMID 26184334, 35271311]; RPS25 (BioGRID) [PMID 35271311]; RPS26 (BioGRID) [PMID 35271311]; RPS27 (BioGRID) [PMID 35271311]; RPS27L (BioGRID) [PMID 35271311]; RPS28 (BioGRID) [PMID 35271311]; RPS3 (IntAct/BioGRID) [PMID 26184334, 35271311].
DDX6 interacts with RPS3A (IntAct/BioGRID) [PMID 26184334, 35271311]; RPS4X (IntAct/BioGRID) [PMID 26184334, 35271311]; RPS5 (BioGRID) [PMID 35271311]; RPS6 (IntAct/BioGRID) [PMID 26184334, 35271311]; RPS6KB2 (BioGRID) [PMID 25324306]; RPS7 (IntAct/BioGRID) [PMID 26184334, 35271311]; RPS8 (IntAct/BioGRID) [PMID 26184334, 35271311]; RPSA (IntAct/BioGRID) [PMID 28877994, 35271311]; RRBP1 (IntAct/BioGRID) [PMID 28877994, 35831314]; RSPRY1 (IntAct) [PMID 28877994]; RTCB (IntAct) [PMID 26184334]; RUNDC3A (IntAct/BioGRID) [PMID 25416956]; SAFB (IntAct) [PMID 28877994]; SAP30L (BioGRID) [PMID 35271311]; SCYL1 (IntAct/BioGRID) [PMID 32296183]; SDC4 (IntAct) [PMID 28877994]; SEC13 (IntAct) [PMID 28877994]; SEC23A (IntAct) [PMID 28877994]; SEC23B (IntAct) [PMID 28877994]; SEC24C (IntAct) [PMID 28877994]; SEH1L (IntAct) [PMID 28877994]; SEMA7A (IntAct) [PMID 28877994]; SEPHS1 (IntAct) [PMID 28877994]; SEPHS2 (BioGRID) [PMID 35831314]; SEPTIN2 (IntAct) [PMID 28877994].
DDX6 interacts with SEPTIN7 (IntAct) [PMID 28877994]; SERBP1 (DIP/BioGRID) [PMID 21209336, 35271311]; SERPINH1 (IntAct) [PMID 28877994]; SET (IntAct) [PMID 28877994]; SETD1A (IntAct) [PMID 28877994]; SF1 (IntAct) [PMID 28877994]; SFN (IntAct/BioGRID) [PMID 36931259]; SFPQ (IntAct) [PMID 26184334, 28877994]; SGF29 (IntAct) [PMID 28877994]; SGK1 (IntAct) [PMID 17353931]; SGTA (IntAct) [PMID 28877994]; SH3GL1 (IntAct) [PMID 28877994]; SH3KBP1 (IntAct) [PMID 28877994]; SH3RF2 (BioGRID) [PMID 24130170]; SHKBP1 (IntAct) [PMID 28877994]; SHMT1 (IntAct/BioGRID) [PMID 32296183]; SIPA1L2 (IntAct/BioGRID) [PMID 27107012, 29395067, 32296183, 33961781]; SIPA1L3 (IntAct) [PMID 28877994]; SIRPA (BioGRID) [PMID 19299420]; SIRT6 (BioGRID) [PMID 34244565]; SKA3 (BioGRID) [PMID 33106477]; SLAIN1 (IntAct/BioGRID) [PMID 32296183]; SLBP (IntAct) [PMID 28877994]; SLC16A11 (IntAct) [PMID 28666119]; SLFN11 (BioGRID) [PMID 33536335].
DDX6 interacts with SMAP2 (BioGRID) [PMID 29395067]; SMG1 (BioGRID) [PMID 29395067]; SMG7 (BioGRID) [PMID 29395067]; SMN1 (IntAct) [PMID 28877994]; SMN2 (IntAct) [PMID 28877994]; SMTN (IntAct) [PMID 28877994]; SNCA (IntAct/BioGRID) [PMID 31980649]; SNIP1 (BioGRID) [PMID 24981860]; SNRNP70 (IntAct/BioGRID) [PMID 28877994, 29802200]; SNRPD3 (IntAct) [PMID 26184334]; SNW1 (IntAct) [PMID 28877994]; SNX9 (IntAct) [PMID 28877994]; SORBS1 (IntAct) [PMID 28877994]; SORBS2 (IntAct) [PMID 28877994]; SORBS3 (IntAct/BioGRID) [PMID 32296183]; SP100 (IntAct/BioGRID) [PMID 24981860]; SPATA6 (IntAct/BioGRID) [PMID 32296183]; SPINT1 (IntAct) [PMID 28877994]; SPOP (BioGRID) [PMID 32905556]; SPTAN1 (IntAct) [PMID 28877994]; SPTBN1 (IntAct) [PMID 28877994]; SQSTM1 (IntAct) [PMID 28877994]; SRC (IntAct) [PMID 28877994]; SRP19 (BioGRID) [PMID 35271311]; SRP68 (BioGRID) [PMID 35271311].
DDX6 interacts with SRP72 (BioGRID) [PMID 35271311]; SRP9 (BioGRID) [PMID 35271311]; SRPK2 (IntAct/BioGRID) [PMID 23602568]; SRRM2 (IntAct) [PMID 26184334, 28877994]; SRRT (IntAct) [PMID 28877994]; SRSF1 (IntAct) [PMID 26184334]; SSB (BioGRID) [PMID 35271311]; SSR1 (IntAct/BioGRID) [PMID 28877994, 35271311]; STAT1 (BioGRID) [PMID 19299420]; STAU1 (BioGRID) [PMID 35271311, 36232890]; STIP1 (BioGRID) [PMID 33239621]; STK38 (BioGRID) [PMID 36736316]; STOML2 (IntAct) [PMID 28877994]; STON2 (IntAct) [PMID 28877994]; STXBP2 (BioGRID) [PMID 35831314]; SUGT1 (BioGRID) [PMID 35831314]; SWSAP1 (IntAct) [PMID 31665741]; SYNCRIP (BioGRID) [PMID 35271311, 35831314]; TAF2 (BioGRID) [PMID 24981860]; TARDBP (BioGRID) [PMID 20020773]; TCF12 (IntAct/BioGRID) [PMID 32296183]; TCF4 (IntAct/BioGRID) [PMID 25416956, 32296183]; TDRD3 (BioGRID) [PMID 29395067]; THOP1 (BioGRID) [PMID 35831314]; THRAP3 (IntAct) [PMID 26184334].
DDX6 interacts with TIMM13 (BioGRID) [PMID 26344197]; TIMM8B (BioGRID) [PMID 26344197]; TIPARP (BioGRID) [PMID 35439318]; TLE5 (IntAct/BioGRID) [PMID 25416956, 32296183]; TMEM131 (BioGRID) [PMID 29395067]; TNRC6A (IntAct/BioGRID) [PMID 23535175, 28683311]; TNRC6B (BioGRID) [PMID 29395067]; TOP3B (BioGRID) [PMID 29395067]; TP53BP2 (BioGRID) [PMID 32296183]; TRAF2 (IntAct/BioGRID) [PMID 32296183]; TRIM24 (BioGRID) [PMID 35803934]; TRIM25 (BioGRID) [PMID 29117863, 35831314]; TRIM27 (IntAct/BioGRID) [PMID 25416956, 32296183]; TRIM28 (IntAct/BioGRID) [PMID 26184334, 29955894]; TRIM31 (BioGRID) [PMID 34650049]; TRIM37 (IntAct/BioGRID) [PMID 25416956]; TRIM54 (IntAct/BioGRID) [PMID 32296183]; TRIM67 (BioGRID) [PMID 36215168]; TRIP4 (BioGRID) [PMID 27684187]; TRMT1 (BioGRID) [PMID 35831314]; TSG101 (BioGRID) [PMID 19542561]; TSPYL5 (IntAct/BioGRID) [PMID 24981860]; TUFM (BioGRID) [PMID 35831314]; TUT4 (BioGRID) [PMID 29395067]; TXNL4A (BIND).
DDX6 interacts with TXNRD1 (BioGRID) [PMID 35831314]; U2AF2 (HPRD) [PMID 8816452]; UBAP2L (BioGRID) [PMID 29395067]; UBASH3B (BioGRID) [PMID 19380743]; UBE2A (BioGRID) [PMID 35271311]; UBQLN2 (BioGRID) [PMID 30442662]; UFL1 (BioGRID) [PMID 32807901]; UPF1 (IntAct/BioGRID) [PMID 19150429, 29395067, 35271311]; URM1 (IntAct/DIP) [PMID 21209336]; USH1G (IntAct/BioGRID) [PMID 32296183]; USP14 (BioGRID) [PMID 30425250]; USP15 (DIP) [PMID 21209336]; USP4 (BioGRID) [PMID 33961781]; USP47 (DIP) [PMID 21209336]; VAPA (BioGRID) [PMID 35271311]; VCAM1 (IntAct/BioGRID) [PMID 19738201, 22623428]; VPS52 (IntAct/BioGRID) [PMID 25416956, 32296183]; WDR12 (BioGRID) [PMID 22939629]; WDR5 (BioGRID) [PMID 33022573]; WWOX (BioGRID) [PMID 24550385]; WWP2 (BioGRID) [PMID 31048545]; XPO1 (BioGRID) [PMID 26673895]; YAF2 (BioGRID) [PMID 27684187]; YAP1 (BioGRID) [PMID 27684187]; YBX1 (IntAct/BioGRID) [PMID 23986595, 25497084, 26184334, 35271311].
DDX6 interacts with YBX3 (IntAct) [PMID 26184334]; YTHDF1 (BioGRID) [PMID 29395067]; YTHDF2 (BioGRID) [PMID 29395067]; YTHDF3 (BioGRID) [PMID 29395067]; YWHAB (IntAct/BioGRID) [PMID 24255178]; YWHAE (IntAct/BioGRID) [PMID 23472066, 26184334, 35271311]; YWHAG (IntAct/BioGRID) [PMID 26184334, 28514442, 35271311, 36931259]; YWHAH (IntAct/BioGRID) [PMID 28514442, 33961781, 36931259]; YWHAQ (IntAct/BioGRID) [PMID 17353931]; YWHAZ (BioGRID) [PMID 35271311]; YY1 (BioGRID) [PMID 24981860]; ZBTB10 (IntAct/BioGRID) [PMID 32296183]; ZBTB14 (IntAct/BioGRID) [PMID 32296183]; ZBTB18 (IntAct) [PMID 35800763]; ZBTB43 (IntAct/BioGRID) [PMID 32296183]; ZBTB8A (IntAct/BioGRID) [PMID 25416956, 32296183]; ZC2HC1C (IntAct/BioGRID) [PMID 32296183]; ZC3H7A (BioGRID) [PMID 30995489]; ZC3HAV1 (BioGRID) [PMID 29395067]; ZFP36 (BioGRID/HPRD) [PMID 16364915, 29395067]; ZFR (BioGRID) [PMID 35271311]; ZNF24 (IntAct/BioGRID) [PMID 25416956]; ZNF598 (BioGRID) [PMID 29395067]; ZNF823 (BioGRID) [PMID 35271311]; ZRANB1 (IntAct/BioGRID) [PMID 32296183, 35944360].
DDX6 is in a complex with CNOT1 (CORUM) [PMID 26489469]; DCP1A (IntAct/CORUM) [PMID 14681455, 16364915, 24510189, 34827671]; DCP1B (IntAct) [PMID 14681455, 24510189, 34827671]; DCP2 (IntAct/CORUM) [PMID 14681455, 16364915, 24510189, 34827671]; EDC3 (IntAct/CORUM) [PMID 14681455, 16364915, 24510189, 34827671]; EDC4 (IntAct/CORUM) [PMID 14681455, 16364915, 24510189, 34827671]; EIF4E2 (IntAct) [PMID 14681455, 28698298, 33053355]; EIF4ENIF1 (CORUM) [PMID 26489469]; GIGYF1 (IntAct) [PMID 14681455, 28698298, 33053355]; GIGYF2 (IntAct) [PMID 14681455, 28698298, 33053355]; XRN1 (IntAct) [PMID 14681455, 24510189, 34827671].